Organism: Homo sapiens
Source: Enrichr library Pfam InterPro Domains
Set type: genes whose proteins contain a domain or belong to a family
Resource: ftp://ftp.ebi.ac.uk/pub/databases/interpro/

Genes (36):
- IPR000242
- PTP4A1 (protein tyrosine phosphatase 4A1)
- PTP4A2 (protein tyrosine phosphatase 4A2)
- PTP4A3 (protein tyrosine phosphatase 4A3)
- PTPN1 (protein tyrosine phosphatase non-receptor type 1)
- PTPN11 (protein tyrosine phosphatase non-receptor type 11)
- PTPN12 (protein tyrosine phosphatase non-receptor type 12)
- PTPN13 (protein tyrosine phosphatase non-receptor type 13)
- PTPN14 (protein tyrosine phosphatase non-receptor type 14)
- PTPN18 (protein tyrosine phosphatase non-receptor type 18)
- PTPN2 (protein tyrosine phosphatase non-receptor type 2)
- PTPN20 (protein tyrosine phosphatase non-receptor type 20)
- PTPN21 (protein tyrosine phosphatase non-receptor type 21)
- PTPN22 (protein tyrosine phosphatase non-receptor type 22)
- PTPN23 (protein tyrosine phosphatase non-receptor type 23)
- PTPN3 (protein tyrosine phosphatase non-receptor type 3)
- PTPN4 (protein tyrosine phosphatase non-receptor type 4)
- PTPN6 (protein tyrosine phosphatase non-receptor type 6)
- PTPN7 (protein tyrosine phosphatase non-receptor type 7)
- PTPN9 (protein tyrosine phosphatase non-receptor type 9)
- PTPRA (protein tyrosine phosphatase receptor type A)
- PTPRB (protein tyrosine phosphatase receptor type B)
- PTPRC (protein tyrosine phosphatase receptor type C)
- PTPRD (protein tyrosine phosphatase receptor type D)
- PTPRE (protein tyrosine phosphatase receptor type E)
- PTPRF (protein tyrosine phosphatase receptor type F)
- PTPRH (protein tyrosine phosphatase receptor type H)
- PTPRJ (protein tyrosine phosphatase receptor type J)
- PTPRK (protein tyrosine phosphatase receptor type K)
- PTPRM (protein tyrosine phosphatase receptor type M)
- PTPRN (protein tyrosine phosphatase receptor type N)
- PTPRN2 (protein tyrosine phosphatase receptor type N2)
- PTPRO (protein tyrosine phosphatase receptor type O)
- PTPRR (protein tyrosine phosphatase receptor type R)
- PTPRT (protein tyrosine phosphatase receptor type T)
- PTPRZ1 (protein tyrosine phosphatase receptor type Z1)

Gene list: Tyr Pase rcpt/non-rcpt
